Organism: Homo sapiens
Source: Enrichr library Rare Diseases GeneRIF ARCHS4 Predictions
Set type: genes associated with a disease
Resource: https://www.ncbi.nlm.nih.gov/gene/about-generif

Genes (200):
PIM1 USP15 ATG9A OBSCN PPP3R1 AHNAK EIF2AK1 AFF1 TAL1 GYPA CPEB4 ANKRD9 BCL2L1 EPB41 MXI1 OGDH DEFA1 TMEM63B AP2B1 DCAF8 WDR81 PPM1A TENT5C SSH2 EP300
ACHE TMOD1 CDKN1B CTC-756D1.1 UBR4 ADIPOR1 RIOK3 HIPK1 NATD1 MAPK1 AHSP TRIP12 TBCEL TRIM58 LDB1 TET3 RBM38 UBE2H TLN1 BMP2K SIAH2 ARHGEF12 PCNT FAM117A STK11
MAN2A2 HERC1 PICALM VPS13D E2F2 RNF213 TCP11L2 FHDC1 KCNH2 MKNK2 MIMS2 CPOX KEL UBXN6 NCOA4 PI4KA TRAPPC10 RNF11 KCNJ12 USP12 MPP1 HBBP1 SLC6A9 SLC25A37 MARCHF8
RYR1 RAPGEF2 HBG2 ANK1 YPEL4 RAD23A RHCE TMEM14EP MKRN1 PPP2R5B KLF3 RANBP10 BPGM TNS1 ABCB10 DDX17 NUDT4 SPTA1 MARF1 ERFE RAP1GAP DCAF6 PAQR9 KIAA0513 DDI2
FECH NUDT4B WNK1 TMCC2 ADD1 USP32 FOXO3 RAB3IL1 TRAK2 TFRC MYO18A YBX3 KLF13 XK EPOR DNAJC6 RHAG OSBP2 WDTC1 USP24 IGF2R MBNL3 HBM FOXO4 FBXO7
BNIP3L OPTN PKLR KAT2B TSPO2 RNF10 AC073850.6 EPB42 DCAF12 BLTP1 KDM7A NUDT4P2 CR1L TFDP1 OR2W3 CLCN4 TLCD4 FAM53B CH17-472G23.4 IQSEC1 STRADB GTPBP2 CDC34 SMCHD1 HBB
DEFA4 BLVRB WDR26 HECTD4 GMPR DNAJB2 DMTN HMBS XPO7 BSG NFE2 KLF1 SLFN14 GYPE HBA1 TRIM10 SRRM2 STAT5B HBG1 GLRX5 RIPOR3 SNCA ALAD MFN2 GSPT1
EHBP1L1 GYPC CA1 LPIN2 GYPB ERMAP HBD MICAL2 UGGT1 HIRA TESC UBAC1 SIK3 RNF123 HK1 IFIT1B SLC4A1 HEMGN PIGQ YOD1 ALAS2 ZER1 SORL1 SPTB STOM

Gene list: Pyropoikilocytosis hereditary
